Organism: Homo sapiens
Source: miEAA, GO Annotations indirect mature

microRNAs (5):
hsa-miR-378b, hsa-miR-215-5p, hsa-miR-92a-3p, hsa-miR-192-5p, hsa-miR-155-5p

microRNA set: response to testosterone (GO:0033574)
